Organism: Homo sapiens
Source: DisGeNET, all sources
Class: Disease or Syndrome

Score 0.1 to 0.3 (4):
ACR, BDNF, COMT, TNF

Score below 0.1, mostly text-mined (139):
TAC1 CRP HTR2A IL6 SLC6A4 FMR1 IGF1 IL1B OPRM1 ASIC3 IL1A IL4 CXCL8 IL10 MEFV NGF NLRP3 TSPO CAT GRIN2B NR3C1 HLA-B MAOA NOS3 POMC
PRKAA1 PRKAA2 PRKAB1 CCL2 SLC6A3 SOD1 TACR1 TRPV1 NRXN3 IL37 TRPV2 GOLPH3 MIR145 ADRB2 ALB ANPEP APOC1 APOE FAS CASP1 CHRM3 CCR5 CRH CRYGD CSF1R
CSF2 ACE DRD3 TSC22D3 EDN1 EFNA4 ENO1 EPHA4 ESR1 F2 FES MTOR GCH1 GH1 GPX1 GSR HFE HLA-A HP HSD11B1 HTR3A IGF1R IGFALS KRT7 L1CAM
LAMC2 LEP LNPEP MAOB MOS MT-CYB MTHFR NOS1 NOS2 NPY OPRD1 OPRL1 CNTN3 PCYT1A ENPP2 PNOC MAPK8 PTH PTGS2 SCN9A CCL4 CCL11 CCL24 SNAP25 TAL1
TCP1 TF THAS TPO TRPM2 TSHR TTN VDR VEGFA SCG2 CES2 NOL3 HTR3B ADIPOQ KLK4 PCLAF MFN2 ABCB6 CPQ PPARGC1A ADRM1 PSIP1 MYT1L PCSK1N SCLY
TP53INP2 ZNF77 EMB DOCK11 HT C11orf40 TRPV3 TAC4 CPP MIRLET7D MIR143 NPS PSS RN7SL263P

Disease: Fibromyalgia
UMLS: C0016053
